# LINC01194

Organism: Homo sapiens
Source: Enrichr library lncHUB lncRNA Co-Expression
Set type: genes whose expression correlates most with the named gene across public RNA-seq samples
Resource: https://amp.pharm.mssm.edu/lnchub/

Genes (100):
- C5orf34 (chromosome 5 open reading frame 34)
- SSX2B (SSX family member 2B)
- EIF4EBP1 (eukaryotic translation initiation factor 4E binding protein 1)
- GAGE10 (G antigen 10)
- PDCD6 (programmed cell death 6)
- MAGEA9B (MAGE family member A9B)
- NUP155 (nucleoporin 155)
- NOL10 (nucleolar protein 10)
- SOHLH2 (spermatogenesis and oogenesis specific basic helix-loop-helix 2)
- OR8G1 (olfactory receptor family 8 subfamily G member 1)
- DDX53 (DEAD-box helicase 53)
- TENT4A (terminal nucleotidyltransferase 4A)
- ALG3 (ALG3 alpha-1,3- mannosyltransferase)
- FASTKD3 (FASTK mitochondrial RNA regulator 3)
- SAGE1 (sarcoma antigen 1)
- MAGEA12 (MAGE family member A12)
- PAGE5 (PAGE family member 5)
- MAGEA6 (MAGE family member A6)
- CLPTM1L (CLPTM1 like)
- GAGE12G (G antigen 12G)
- COX7B2 (cytochrome c oxidase subunit 7B2)
- GAGE13 (G antigen 13)
- GAGE2A (G antigen 2A)
- PNO1 (partner of NOB1 homolog)
- PAIP1 (poly(A) binding protein interacting protein 1)
- TPTE (transmembrane phosphatase with tensin homology)
- GAGE12H (G antigen 12H)
- WDR70 (WD repeat domain 70)
- XAGE1B (X antigen family member 1B)
- TDG (thymine DNA glycosylase)
- ZBTB35 (zinc finger and BTB domain containing 35)
- DROSHA (drosha ribonuclease III)
- RAD1 (RAD1 checkpoint DNA exonuclease)
- MALSU1 (mitochondrial assembly of ribosomal large subunit 1)
- SSX2 (SSX family member 2)
- TRIP13 (thyroid hormone receptor interactor 13)
- MAGEC1 (MAGE family member C1)
- MAGEA9 (MAGE family member A9)
- OR8A1 (olfactory receptor family 8 subfamily A member 1)
- NCAPH (non-SMC condensin I complex subunit H)
- PPP4R3C (protein phosphatase 4 regulatory subunit 3C)
- ADAM17 (ADAM metallopeptidase domain 17)
- CSAG2 (CSAG family member 2)
- CSAG3 (CSAG family member 3)
- XAGE1A (X antigen family member 1A)
- IGF2BP3 (insulin like growth factor 2 mRNA binding protein 3)
- MAGEA2B (MAGE family member A2B)
- MAGEA11 (MAGE family member A11)
- CT55 (cancer/testis antigen 55)
- DCAF8L2 (DDB1 and CUL4 associated factor 8 like 2)
- MAGEA3 (MAGE family member A3)
- GAGE12J (G antigen 12J)
- GAGE1 (G antigen 1)
- MSTN (myostatin)
- MAGEA1 (MAGE family member A1)
- SASS6 (SAS-6 centriolar assembly protein)
- SSX1 (SSX family member 1)
- MCM8 (minichromosome maintenance 8 homologous recombination repair factor)
- PAGE2 (PAGE family member 2)
- TRIM77 (tripartite motif containing 77)
- GAGE12D (G antigen 12D)
- RUMY4 (RUMY family member 4)
- MAGEA10 (MAGE family member A10)
- RUMY1 (regulator of UNG2 and MKLN1 interacting yippee protein 1)
- GTSF1 (gametocyte specific factor 1)
- CT45A1 (cancer/testis antigen family 45 member A1)
- ZNF595 (zinc finger protein 595)
- GAGE12B (G antigen 12B)
- DNAJC21 (DnaJ heat shock protein family (Hsp40) member C21)
- SGO1 (shugoshin 1)
- GAGE12E (G antigen 12E)
- MAGEA2 (MAGE family member A2)
- GAGE12F (G antigen 12F)
- BRD9 (bromodomain containing 9)
- TGIF2LX (TGFB induced factor homeobox 2 like X-linked)
- SKP2 (S-phase kinase associated protein 2)
- GAGE2E (G antigen 2E)
- OTULIN (OTU deubiquitinase with linear linkage specificity)
- C2orf68 (chromosome 2 open reading frame 68)
- PAGE2B (PAGE family member 2B)
- GAGE12C (G antigen 12C)
- NAA11 (N-alpha-acetyltransferase 11, NatA catalytic subunit)
- DEPDC1 (DEP domain containing 1)
- MAGEA4 (MAGE family member A4)
- RUMY3 (RUMY family member 3)
- CCT5 (chaperonin containing TCP1 subunit 5)
- BRIX1 (biogenesis of ribosomes BRX1)
- TMEM267 (transmembrane protein 267)
- C5orf22 (chromosome 5 open reading frame 22)
- NSUN2 (NOP2/Sun RNA methyltransferase 2)
- CTAG2 (cancer/testis antigen 2)
- BUB1 (BUB1 mitotic checkpoint serine/threonine kinase)
- CTAG1B (cancer/testis antigen 1B)
- OR8G5 (olfactory receptor family 8 subfamily G member 5)
- TUBA3C (tubulin alpha 3c)
- RUMY2 (RUMY family member 2)
- FAM133A (family with sequence similarity 133 member A)
- DDIAS (DNA damage induced apoptosis suppressor)
- CSAG1 (chondrosarcoma associated gene 1)
- MAGEC2 (MAGE family member C2)
